DNA/RNA hybrid binding
Arabidopsis thaliana, Gene Ontology annotations

Binding to a RNA/DNA hybrid.

Identifier: GO:0071667
Synonyms: RNA/DNA hybrid binding
Parent terms: is a nucleic acid binding
Aspect: molecular function
Evidence codes: IDA direct assay

Genes annotated directly (1):
- RDR2 (RNA-dependent RNA polymerase 2): enables, IDA PMID:34903670
